Organism: Homo sapiens
Source: ChEA3 tissue library, brain
Content: genes co-expressed with the factor in samples of this tissue

Co-expressed genes (300):
RP11-113I24.1, NABP1, MSR1, MTND1P23, LCMT2, Z97634.3, AC006509.7, CALM2P2, MTND6P4, APOOL, KLLN, NMD3, SENP7, DPPA4, SAG, MTCO2P12, ARID3A, RP11-154D6.2, MIX23, GBP1P1, RPL31P56, CNNM2, NPM1P40, CFAP251, MTND3P19,
CTD-2062F14.2, RP11-1217F2.17, HNRNPA1P54, PLEKHA3, SCYL3, RP11-38O23.4, DNMT3A, MTND6P19, LIPH, ZNF688, AC005786.3, SPATA17, KCNJ2, MTCO2P22, GRAMD4P3, BAP1, PGM5P2, PPM1N, SLC60A2P1, C5orf63, SIX3, MARVELD2, WI2-2118C23.2, GPR35, LYLDT1,
AC016727.3, HMGB1P20, MACC1, RP11-402P6.12, YIPF4, ZNF333, SLC4A1, ZNHIT1, ZNF26, SHOX, UBXN6, EMP2, CDC42SE1, PCNX2, ME2, RP11-484L7.1, USP8, MTHFD2P1, NCALD, PITX1, B4GALT1, RP5-994D16.11, SLC2A4, ANKRD20A7P, ZNG1C,
RP11-354K4.1, GM2AP1, RNF168, TNFSF13B, BTN3A2, KCNG4, RBM22P2, BTBD7P1, RP1-190J20.2, TRIML2, RP11-451G4.2, MT-ND6, GDPGP1, PGBD4, PAN3, DEFA8P, PCDHGA10, LRTM1, MTND2P13, RP11-690C23.3, FOXP1, PLD5, RP13-93L13.2, UPF3AP2, NKX3-1,
CEND1P1, ZBTB20, RPSAP48, LMOD3, SLC25A48, RP3-399J4.2, RP11-760D2.4, IRF2BPL, RPL21, PCDHB1, CTC-512J14.1, CCNB3P1, RP5-875O13.6, RP11-631M6.2, PDE11A, OR1N2, NSRP1P1, NOG, PTGIR, LRRC69, PRPF38B, GCM1, VN1R53P, RP11-275O18.1, MTRNR2L5,
DCD, SPATA4, CIR1P3, ATAD3C, LYPD4, KLRK1, RP11-747H12.1, SCIN, ZC3H6, NAALADL2, RP11-143E21.1, RP11-1217F2.21, ITGAX, AP001342.1, WFDC9, TNRC6B, LLPHP1, MTND4P35, CHST5, ZNF414, ANKRD30BP1, KRT90P, ANKRD20A3P, PSIP1, OFD1P10Y,
DNASE1, MTCO3P4, ZNF121, FADS3, HSP90AB2P, MAST4, NTNG1, COL8A1, RP11-274E7.1, PRRC2C, TRIM72, DEFB108E, RP5-928E24.4, TRIM38, APOBEC3D, RP3-481F12.1, MTCO2P8, TCEAL4, SCGB1D1, GMCL1P2, RPS6KA6, RNF122, PPIG, NEK8, ANKRD20A1,
TNFAIP8, METTL21A, MTND6P3, CLDN11, CPEB1, RPLP0P2, FCGR1BP, AGGF1P7, AC124944.4, OR11I1P, RP11-206P5.1, RP11-502F1.2, CCDC170, RP11-402G3.6, PDZD7, RPL31P11, EIF5B, RP11-10E6.1, MTND1P33, COMP, OR6C70, RBMY2WP, RPL12P46, RP11-567B20.1, MT3,
MTND6P17, HSPA8P17, ARHGEF26, RP11-358L22.2, GP1BB, AC004062.2, YPEL5P1, VN1R13P, RP1-127L4.10, RP11-93O17.2, NEUROD2, MTND6P22, OR7E97P, RP1-197J16.1, TRBV7-8, RPL39P28, MTCO3P1, SLC25A45, BTG3P1, LIN52, RP11-101P17.14, USP9YP20, OR8G7P, UQCRQ, AC009302.2,
RP11-467M13.3, PPARA, OR7A18P, RP11-180I4.1, OR6C64P, SULT1A1, SP100, RP11-248E9.1, OR11H1, OSBPL9P5, PDGFA, CFTRP2, MTND5P7, RP11-665E10.3, MTND6P25, RP11-313E19.1, RP13-347D8.1, RP11-432M24.4, CHST12, ZC3H8, MRPS33P4, IGHV3OR16-7, FAM184B, NPIPB4, RPS29P24,
CNOT4P1, RP1-20N18.10, AC024082.4, RP11-435O11.5, DUX4L21, RP11-157B13.13, RP11-157B13.3, OR5BD1P, SRGAP1, OR5D13, UGT1A12P, ANKRD12, RP11-507F16.1, RP11-222O23.1, OR7E83P, IGHVIII-44, OR11L1, CHCHD2P4, NACA4P, RP11-357J22.1, RP11-321E2.12, SLC13A5, LENG9, RP11-244C20.2, GPR42,
MS4A13, TEX29, RP11-589M2.1, OR11H3P, RP11-56L13.4, CYP3A5, CBX3P6, RPL31P3, GSTA6P, RP5-905H7.4, MTND3P6, RP11-332E4.1, RPL17P46, RP11-323I14__A.1, FFAR2, OR4P1P, SIGLEC7, AC010468.3, RBMY2GP, MTCO3P7, RP11-60E8.3, HMGB3P16, AC010086.1, RP11-80N2.2, MTCO1P39

Transcription factor: KAT7 (lysine acetyltransferase 7)
